Gene list: BL9187 (C19orf62)
Species: Homo sapiens
Database: Harmonizome dataset NURSA Protein Complexes
Set type: protein complex
Association: protein-protein complex associations by identification of protein in complex recovered using IP-MS
Measurement: protein complex by immuno-precipitation followed by mass spectrometry

Genes (73):
ABRAXAS1 ABRAXAS2 ACTBL2 ACTG2 BABAM1 BABAM2 BARD1 BRCA1 BRCC3 CAMSAP3 CBR1 CCAR2 DDX21 DHX9 DLAT DNTTIP1 DSG1 DSP EDC4 EEF1A2 EEF1G EXOSC2 EXOSC4 FLNA H1-10
H1-2 H1-6 HNRNPU HSPA1B HSPA5 HSPA6 HSPA8 HSPB1 MTREX MYL12A MYO18A NAT10 NOP2 NUCLEOLIN NUMA1 PCMT1 PGAM5 POLR1E POLR1G PRDX4 PRPF19 RBBP7 RFC5 RIF1 RPL13
RPL19 RPL7 RPL7A RPL8 RPS3 RPS6 RPS8 RUVBL2 SMARCA5 SMARCE1 SPATA6L TCOF1 TOP2A TOP2B TRIM28 TUBA3E TUBB TUBB2A TUBB4B UBA52 UIMC1 VIM WRNIP1
